Organism: Rattus norvegicus
Source: Rat Genome Database disease ontology annotations
Evidence codes: ISO sequence orthology

Genes annotated directly (1):
- Gata4 (GATA binding protein 4): ISO from OMIM; ISO from ClinVar PMID:15863664

Disease: Testicular Anomalies with or without Congenital Heart Disease
Identifier: DOID:9006760
Synonyms: TACHD
Parent terms: is a cryptorchidism; is a congenital heart disease; is a 46, XY Disorders of Sex Development
